# Congenital anemia

Organism: Homo sapiens
Source: DisGeNET, all sources
Class: Disease or Syndrome

Score below 0.1, mostly text-mined (7):
- HBE1 (hemoglobin subunit epsilon 1)
- HBZ (hemoglobin subunit zeta)
- KITLG (KIT ligand)
- RPS19 (ribosomal protein S19)
- CSDE1 (cold shock domain containing E1)
- TSPYL2 (TSPY like 2)
- CDAN1 (codanin 1)

UMLS: C0158995
